GO term: low-affinity IgE receptor activity
Species: Mus musculus
Database: Gene Ontology annotations
Description: Combining with low affinity with an immunoglobulin of the IgE isotype via the Fc region, and transmitting the signal from one side of the membrane to the other to initiate a change in cell activity.
Identifier: GO:0019769
Synonyms: low affinity IgE receptor activity
Parent terms: is a IgE receptor activity
Aspect: molecular function
Evidence codes: IEA electronic annotation; ISO sequence orthology

Genes annotated directly (1):
- Fcer2a (Fc receptor, IgE, low affinity II, alpha polypeptide): enables, IEA; ISO
